PMC6100359 F1
Homo sapiens, Enrichr library PFOCR Pathways 2023

Study: PMC6100359
Set type: genes read from a pathway figure of a published paper
Resource: https://pfocr.wikipathways.org/

Genes (12):
- CBL (Cbl proto-oncogene)
- G6PC1 (glucose-6-phosphatase catalytic subunit 1)
- RHEB (Ras homolog, mTORC1 binding)
- GRB2 (growth factor receptor bound protein 2)
- TSC2 (TSC complex subunit 2)
- INS (insulin)
- INS2
- BAD (BCL2 associated agonist of cell death)
- FAS (Fas cell surface death receptor)
- MTOR (mechanistic target of rapamycin kinase)
- UNK (unk zinc finger)
- INSR (insulin receptor)
